sarcolemma
Homo sapiens, Harmonizome dataset GO Cellular Component Annotations 2025

The outer membrane of a muscle cell, consisting of the plasma membrane, a covering basement membrane (about 100 nm thick and sometimes common to more than one fiber), and the associated loose network of collagen fibers. (Gene Ontology, GO_0042383)

Link: http://amigo.geneontology.org/amigo/term/GO:0042383
Set type: cellular component
Association: gene-cellular component associations from curated gene annotations
Measurement: association by literature curation

Genes (53):
AHNAK2, SCN5A, MINDY4, ATP1B1, ANK2, PDE9A, RYR3, ITGB1, AHNAK, SLC2A4, CCDC78, DMD, SLC8A3, ALOX12, ANK3, NANOS1, TRIM72, ANXA5, SGCG, AQP4, CACNG1, SYNM, MLIP, VCL, DAG1,
SGCD, PGM5, SMPD4, CAV3, CIB1, DES, SNTA1, SGCB, SGCZ, SYNC, SLC8A2, POPDC1, PLEC, SLC2A5, NOS1AP, POPDC2, FLNC, ANXA8L1, RYR1, DTNBP1, SLC2A1, ATP1A4, SSPN, POPDC3, SLC8A1,
RYR2, DYSF, FXYD1
